MUSCULAR DYSTROPHY, CONGENITAL, WITH OR WITHOUT SEIZURES
Rattus norvegicus, Rat Genome Database disease ontology annotations

This disease is an autosomal recessive disorder characterized by severe muscle hypotonia apparent from birth, as well as developmental delay. Laboratory studies show increased serum creatine kinase and muscle biopsy shows nonspecific dystrophic features.

Identifier: DOID:9003754
Synonyms: MYOS
Parent terms: is a congenital muscular dystrophy
Evidence codes: ISO sequence orthology

Genes annotated directly (1):
- Gosr2 (golgi SNAP receptor complex member 2): ISO from OMIM
